# dihydropyrimidinase deficiency

Organism: Homo sapiens
Source: Alliance of Genome Resources disease annotations
Evidence codes: IAGP association of genotype and phenotype

A pyrimidine metabolic disorder characterized by a defect in the degradation of uracil and thymine resulting in elevated levels of 5,6-dihydrouracil and 5,6-dihydrothymine in urine that has material basis in homozygous or compound heterozygous mutation in the DPYS gene on chromosome 8q22.3.

Associated genes (1):
- DPYS (dihydropyrimidinase): implicated, IAGP

Identifier: DOID:0111629
Synonyms: DIHYDROPYRIMIDINURIA; DPH deficiency; DPYSD; DPYS deficiency; DPYS-RELATED CONDITION; DPYS-RELATED DISORDERS
Parent terms: is a autosomal recessive disease; is a pyrimidine metabolic disorder
